microRNA set: regulation of actin cytoskeleton reorganization (GO:2000249)
Species: Homo sapiens
Database: miEAA, GO Annotations indirect mature

microRNAs (499):
hsa-miR-27b-3p, hsa-miR-363-3p, hsa-miR-6778-3p, hsa-miR-4493, hsa-miR-762, hsa-miR-608, hsa-miR-6892-3p, hsa-miR-6802-5p, hsa-miR-4701-5p, hsa-miR-103a-3p, hsa-miR-4787-5p, hsa-miR-548ae-3p, hsa-miR-637, hsa-miR-92a-3p, hsa-miR-6778-5p, hsa-miR-143-5p, hsa-miR-5693, hsa-miR-17-5p, hsa-miR-664b-3p, hsa-miR-6870-3p, hsa-miR-548am-3p, hsa-miR-4781-5p, hsa-miR-6852-5p, hsa-miR-4492, hsa-miR-6873-5p,
hsa-miR-183-5p, hsa-miR-6824-5p, hsa-miR-4286, hsa-miR-6763-5p, hsa-miR-5196-3p, hsa-miR-6893-5p, hsa-miR-125a-5p, hsa-miR-4294, hsa-miR-330-5p, hsa-miR-519e-5p, hsa-miR-451b, hsa-miR-517c-3p, hsa-miR-6790-3p, hsa-miR-139-5p, hsa-miR-20a-5p, hsa-miR-6825-5p, hsa-miR-4432, hsa-miR-3153, hsa-miR-4685-5p, hsa-miR-4435, hsa-miR-6821-3p, hsa-miR-196a-5p, hsa-miR-4524a-3p, hsa-miR-7853-5p, hsa-miR-6885-5p,
hsa-miR-4525, hsa-miR-4747-5p, hsa-miR-4290, hsa-miR-4505, hsa-miR-6504-5p, hsa-miR-130a-3p, hsa-miR-4722-3p, hsa-miR-320d, hsa-miR-2355-5p, hsa-miR-6827-5p, hsa-miR-7851-3p, hsa-miR-4287, hsa-miR-3184-5p, hsa-miR-7109-5p, hsa-miR-1248, hsa-miR-5696, hsa-miR-26b-5p, hsa-miR-211-3p, hsa-miR-663a, hsa-miR-1247-3p, hsa-miR-92a-1-5p, hsa-miR-6499-3p, hsa-miR-497-5p, hsa-miR-5010-5p, hsa-miR-2276-5p,
hsa-miR-6829-3p, hsa-miR-4692, hsa-miR-3150a-3p, hsa-miR-6838-5p, hsa-miR-6739-3p, hsa-miR-4763-5p, hsa-miR-549a-3p, hsa-miR-4779, hsa-miR-184, hsa-miR-320a-3p, hsa-miR-6782-3p, hsa-miR-455-3p, hsa-miR-654-5p, hsa-miR-3064-5p, hsa-miR-6769b-5p, hsa-miR-6726-5p, hsa-miR-6761-5p, hsa-miR-3912-5p, hsa-miR-649, hsa-miR-588, hsa-miR-4695-5p, hsa-miR-3621, hsa-miR-29a-3p, hsa-miR-6779-5p, hsa-miR-30b-3p,
hsa-miR-6837-5p, hsa-miR-4651, hsa-miR-4665-5p, hsa-miR-4498, hsa-miR-151b, hsa-miR-7154-3p, hsa-miR-3689a-3p, hsa-miR-3613-5p, hsa-miR-6817-3p, hsa-miR-3173-3p, hsa-miR-9-3p, hsa-miR-5589-5p, hsa-miR-191-5p, hsa-miR-10b-3p, hsa-miR-6794-3p, hsa-miR-4721, hsa-miR-605-5p, hsa-miR-6795-3p, hsa-miR-4757-5p, hsa-miR-6807-5p, hsa-miR-3612, hsa-miR-9500, hsa-miR-3121-5p, hsa-miR-4446-5p, hsa-miR-6773-3p,
hsa-miR-27a-3p, hsa-miR-5588-5p, hsa-miR-1307-3p, hsa-miR-605-3p, hsa-miR-4638-5p, hsa-miR-3187-3p, hsa-miR-139-3p, hsa-miR-483-5p, hsa-miR-4429, hsa-miR-939-3p, hsa-miR-4325, hsa-miR-377-3p, hsa-miR-877-5p, hsa-miR-548x-3p, hsa-miR-6515-3p, hsa-miR-1275, hsa-miR-3188, hsa-miR-939-5p, hsa-miR-1229-3p, hsa-miR-544a, hsa-miR-4688, hsa-miR-32-5p, hsa-miR-1273h-3p, hsa-miR-6842-5p, hsa-miR-423-5p,
hsa-miR-6875-5p, hsa-miR-6861-3p, hsa-miR-7854-3p, hsa-miR-1236-3p, hsa-miR-3617-5p, hsa-miR-5006-3p, hsa-miR-122-5p, hsa-miR-26a-1-3p, hsa-miR-122-3p, hsa-miR-1293, hsa-miR-155-5p, hsa-miR-5582-3p, hsa-miR-6787-5p, hsa-miR-5787, hsa-miR-197-3p, hsa-miR-4754, hsa-miR-200b-3p, hsa-miR-6826-3p, hsa-miR-4723-3p, hsa-miR-6789-5p, hsa-miR-499a-5p, hsa-miR-891a-3p, hsa-miR-203a-3p, hsa-miR-140-5p, hsa-miR-6878-3p,
hsa-miR-3127-3p, hsa-miR-6842-3p, hsa-miR-4441, hsa-miR-6131, hsa-miR-7111-5p, hsa-miR-5008-5p, hsa-miR-522-3p, hsa-miR-6870-5p, hsa-miR-106a-5p, hsa-miR-3975, hsa-miR-3908, hsa-miR-6512-5p, hsa-miR-515-5p, hsa-miR-6722-5p, hsa-miR-6769a-5p, hsa-miR-1-3p, hsa-miR-1233-5p, hsa-miR-766-5p, hsa-miR-2278, hsa-miR-6516-5p, hsa-miR-29b-3p, hsa-miR-1537-5p, hsa-miR-6741-3p, hsa-miR-4751, hsa-miR-4284,
hsa-miR-6782-5p, hsa-miR-4667-5p, hsa-miR-6760-3p, hsa-miR-6873-3p, hsa-miR-6756-3p, hsa-miR-6843-3p, hsa-miR-4723-5p, hsa-miR-6891-3p, hsa-miR-484, hsa-miR-1470, hsa-miR-3937, hsa-miR-4322, hsa-miR-4430, hsa-miR-8068, hsa-miR-4265, hsa-miR-541-3p, hsa-miR-342-3p, hsa-miR-6864-3p, hsa-miR-4279, hsa-miR-4799-3p, hsa-miR-6801-5p, hsa-miR-8073, hsa-miR-429, hsa-miR-6780a-5p, hsa-miR-4761-3p,
hsa-miR-3166, hsa-miR-7110-3p, hsa-miR-361-3p, hsa-miR-6783-3p, hsa-miR-6760-5p, hsa-miR-6754-5p, hsa-miR-4736, hsa-miR-328-5p, hsa-miR-15b-5p, hsa-miR-6785-5p, hsa-miR-4667-3p, hsa-miR-6768-5p, hsa-miR-891a-5p, hsa-miR-6848-3p, hsa-miR-151a-5p, hsa-miR-543, hsa-miR-4639-3p, hsa-miR-6756-5p, hsa-miR-6894-5p, hsa-miR-4455, hsa-miR-424-5p, hsa-miR-4755-3p, hsa-miR-1245a, hsa-miR-4653-3p, hsa-miR-7849-3p,
hsa-miR-6803-5p, hsa-miR-93-5p, hsa-miR-6774-5p, hsa-miR-6731-5p, hsa-miR-628-5p, hsa-miR-320b, hsa-miR-877-3p, hsa-miR-6132, hsa-miR-6883-5p, hsa-miR-1324, hsa-miR-3672, hsa-let-7c-5p, hsa-miR-3689b-3p, hsa-miR-548aq-3p, hsa-miR-6867-3p, hsa-miR-3714, hsa-miR-6847-3p, hsa-miR-6809-3p, hsa-miR-92a-2-5p, hsa-miR-4418, hsa-miR-517a-3p, hsa-miR-1304-3p, hsa-miR-6845-3p, hsa-miR-326, hsa-miR-6510-5p,
hsa-miR-5001-5p, hsa-miR-504-3p, hsa-miR-6747-5p, hsa-miR-105-5p, hsa-miR-3942-3p, hsa-miR-181a-3p, hsa-miR-130b-5p, hsa-miR-1343-3p, hsa-miR-1250-3p, hsa-miR-5692c, hsa-miR-4674, hsa-miR-145-5p, hsa-miR-4511, hsa-miR-1207-5p, hsa-miR-129-5p, hsa-miR-22-3p, hsa-miR-7110-5p, hsa-miR-3175, hsa-miR-6812-3p, hsa-miR-3663-5p, hsa-miR-3126-5p, hsa-miR-4489, hsa-miR-221-5p, hsa-miR-548e-5p, hsa-miR-6836-5p,
hsa-miR-30a-5p, hsa-miR-423-3p, hsa-miR-1288-3p, hsa-miR-625-5p, hsa-miR-5692b, hsa-miR-7106-5p, hsa-miR-4278, hsa-miR-9-5p, hsa-miR-6743-5p, hsa-miR-509-3-5p, hsa-miR-3183, hsa-miR-335-5p, hsa-miR-5196-5p, hsa-miR-4326, hsa-miR-6751-5p, hsa-miR-4668-5p, hsa-miR-7845-5p, hsa-miR-218-5p, hsa-miR-660-3p, hsa-miR-548j-3p, hsa-miR-583, hsa-miR-485-5p, hsa-miR-526b-5p, hsa-miR-222-5p, hsa-miR-4469,
hsa-miR-153-5p, hsa-miR-181a-5p, hsa-miR-4685-3p, hsa-miR-6887-3p, hsa-miR-6746-5p, hsa-miR-34a-5p, hsa-miR-4719, hsa-miR-548aj-3p, hsa-miR-1976, hsa-miR-3622b-5p, hsa-miR-3124-3p, hsa-miR-195-5p, hsa-miR-615-3p, hsa-miR-509-5p, hsa-miR-205-5p, hsa-miR-548b-3p, hsa-miR-2467-5p, hsa-miR-4768-3p, hsa-miR-92b-3p, hsa-miR-1827, hsa-miR-4771, hsa-miR-3665, hsa-miR-4731-5p, hsa-miR-34c-5p, hsa-miR-1910-3p,
hsa-miR-4745-3p, hsa-miR-1236-5p, hsa-miR-3151-5p, hsa-miR-4720-5p, hsa-miR-6090, hsa-miR-635, hsa-miR-149-3p, hsa-miR-630, hsa-miR-650, hsa-miR-125b-5p, hsa-miR-6744-3p, hsa-miR-4437, hsa-miR-6507-5p, hsa-miR-3135b, hsa-miR-208a-3p, hsa-miR-96-5p, hsa-miR-6752-5p, hsa-miR-4483, hsa-miR-3677-3p, hsa-miR-4300, hsa-miR-6513-3p, hsa-miR-1538, hsa-miR-4728-5p, hsa-miR-15a-5p, hsa-miR-6830-3p,
hsa-miR-6815-5p, hsa-let-7b-5p, hsa-miR-641, hsa-miR-519d-5p, hsa-miR-7703, hsa-miR-29b-1-5p, hsa-miR-143-3p, hsa-miR-4468, hsa-miR-4729, hsa-miR-4296, hsa-miR-23b-3p, hsa-miR-4999-5p, hsa-miR-664a-3p, hsa-miR-4700-5p, hsa-miR-765, hsa-miR-6791-3p, hsa-miR-4765, hsa-miR-6733-5p, hsa-miR-6868-3p, hsa-miR-182-5p, hsa-miR-6799-5p, hsa-miR-149-5p, hsa-miR-1271-5p, hsa-miR-940, hsa-miR-25-3p,
hsa-miR-1273h-5p, hsa-miR-4253, hsa-miR-7113-3p, hsa-miR-6727-3p, hsa-miR-6874-5p, hsa-miR-4456, hsa-miR-6866-5p, hsa-miR-6511a-5p, hsa-miR-490-3p, hsa-miR-744-5p, hsa-miR-181c-5p, hsa-miR-378a-5p, hsa-miR-4760-3p, hsa-miR-8055, hsa-miR-8079, hsa-miR-4508, hsa-miR-6072, hsa-miR-548s, hsa-miR-6891-5p, hsa-miR-4772-3p, hsa-miR-1208, hsa-miR-17-3p, hsa-miR-4514, hsa-miR-570-3p, hsa-miR-6887-5p,
hsa-miR-5695, hsa-miR-6081, hsa-miR-1343-5p, hsa-miR-8089, hsa-miR-6862-5p, hsa-miR-4763-3p, hsa-miR-4524b-3p, hsa-miR-4778-3p, hsa-miR-4768-5p, hsa-miR-4783-3p, hsa-miR-6885-3p, hsa-miR-1237-3p, hsa-miR-548ah-3p, hsa-miR-642a-5p, hsa-miR-7113-5p, hsa-miR-375-3p, hsa-miR-130b-3p, hsa-miR-95-5p, hsa-miR-4761-5p, hsa-miR-3652, hsa-miR-579-3p, hsa-miR-5088-5p, hsa-miR-1908-5p, hsa-miR-146a-5p, hsa-miR-200c-3p,
hsa-miR-224-3p, hsa-miR-6879-3p, hsa-miR-6769b-3p, hsa-miR-4454, hsa-miR-4755-5p, hsa-miR-6884-5p, hsa-miR-6890-3p, hsa-miR-146b-5p, hsa-miR-2861, hsa-miR-6833-3p, hsa-miR-185-3p, hsa-miR-188-3p, hsa-miR-6808-5p, hsa-miR-140-3p, hsa-miR-4270, hsa-miR-4316, hsa-miR-4793-5p, hsa-miR-6739-5p, hsa-miR-16-5p, hsa-miR-5591-5p, hsa-miR-5100, hsa-miR-208b-3p, hsa-miR-6766-5p, hsa-miR-8485, hsa-miR-3689c,
hsa-miR-6865-5p, hsa-miR-5698, hsa-miR-6795-5p, hsa-miR-4749-3p, hsa-miR-367-3p, hsa-miR-4274, hsa-miR-298, hsa-miR-107, hsa-miR-661, hsa-miR-500b-3p, hsa-miR-2276-3p, hsa-miR-124-3p, hsa-miR-4696, hsa-miR-920, hsa-miR-4753-3p, hsa-miR-4718, hsa-miR-210-5p, hsa-miR-4283, hsa-miR-4714-3p, hsa-miR-6747-3p, hsa-miR-8085, hsa-miR-8075, hsa-miR-320c, hsa-miR-4743-5p
